Cellular Senescence
Homo sapiens, Harmonizome dataset Reactome Pathways 2014

A cell aging process stimulated in response to cellular stress, whereby normal cells lose the ability to divide through irreversible cell cycle arrest. (Gene Ontology, GO_0090398)

Link: http://www.reactome.org/PathwayBrowser/#/R-HSA-2559583
Set type: pathway

Genes (158):
ACD, AGO1, AGO3, AGO4, ANAPC1, ANAPC10, ANAPC11, ANAPC2, ANAPC4, ANAPC5, ANAPC7, ASF1A, ATM, BMI1, CABIN1, CBX2, CBX4, CBX6, CBX8, CCNA1, CCNA2, CCNE1, CCNE2, CDC16, CDC23,
CDC26, CDC27, CDK2, CDK4, CDK6, CDKN1A, CDKN1B, CDKN2A, CDKN2B, CDKN2C, CDKN2D, CEBPB, CXCL8, E2F1, E2F2, E2F3, EED, EHMT1, EHMT2, EP400, ERF, ETS1, ETS2, EZH2, FOS,
FZR1, H1-0, H1-1, H1-2, H1-3, H1-4, H1-5, H2AB1, H2AC14, H2AC18, H2AC20, H2AC4, H2AC6, H2AC7, H2AX, H2AZ1, H2BC1, H2BC11, H2BC12, H2BC12L, H2BC13, H2BC14, H2BC15, H2BC17, H2BC21,
H2BC26, H2BC3, H2BC4, H2BC5, H2BC9, H3-3A, H3-4, H3C1, H3C15, H4C1, HIRA, HMGA1, HMGA2, ID1, IFNB1, IGFBP7, IL1A, IL6, JUN, KDM6B, LMNB1, MAP2K3, MAP2K4, MAP2K6, MAP2K7,
MAP3K5, MAP4K4, MAPK1, MAPK10, MAPK11, MAPK14, MAPK3, MAPK7, MAPK8, MAPK9, MAPKAPK2, MAPKAPK3, MAPKAPK5, MDM2, MINK1, MIR24-1, MIR24-2, MOV10, MRE11, NBN, NFKB1, PHC1, PHC2, PHC3, POT1,
RAD50, RB1, RBBP4, RBBP7, RELA, RING1, RNF2, RPS27A, RPS6KA1, RPS6KA2, RPS6KA3, SCMH1, SP1, STAT3, SUZ12, TERF1, TERF2, TERF2IP, TFDP1, TINF2, TNIK, TNRC6A, TNRC6B, TNRC6C, TP53,
TXN, UBA52, UBB, UBC, UBE2C, UBE2D1, UBE2E1, UBN1
